# phospholipid translocation (GO:0045332)

Organism: Danio rerio
Source: FishEnrichr library GO Biological Process GeneRIF Predicted zscore
Set type: genes predicted for the term from their co-expression with genes already linked to it

Genes (81):
- acvrl1 (activin A receptor like type 1)
- ahr2 (aryl hydrocarbon receptor 2)
- akt2 (AKT serine/threonine kinase 2)
- atp6v0ca (ATPase H+ transporting V0 subunit ca)
- cav1 (caveolin 1)
- ccdc80 (coiled-coil domain containing 80)
- cd2ap (CD2 associated protein)
- cdh2 (cadherin 2, type 1, N-cadherin (neuronal))
- cebpa (CCAAT enhancer binding protein alpha)
- cemip2 (cell migration inducing hyaluronidase 2)
- col12a1a (collagen, type XII, alpha 1a)
- col12a1b (collagen, type XII, alpha 1b)
- col18a1a (collagen type XVIII alpha 1 chain a)
- col1a1b (collagen, type I, alpha 1b)
- creb3l2 (cAMP responsive element binding protein 3 like 2)
- csnk1da (casein kinase 1, delta a)
- ctsk (cathepsin K)
- dpt (dermatopontin)
- dusp6 (dual specificity phosphatase 6)
- epha4a (eph receptor A4a)
- flna (filamin A, alpha (actin binding protein 280))
- fn1a (fibronectin 1a)
- fn1b (fibronectin 1b)
- foxc1b (forkhead box C1b)
- fzd2 (frizzled class receptor 2)
- gas6 (growth arrest specific 6)
- gfi1ab (growth factor independent 1A transcription repressor b)
- git2a (GIT ArfGAP 2a)
- hs1bp3 (HCLS1 binding protein 3)
- id3 (inhibitor of DNA binding 3)
- igf2b (insulin like growth factor 2b)
- il6st (interleukin 6 cytokine family signal transduce)
- irf10 (interferon regulatory factor 10)
- kdm6bb (lysine demethylase 6B b)
- lamb1a (laminin subunit beta 1a)
- lmo7b (LIM domain 7b)
- lrrk2 (leucine-rich repeat kinase 2)
- ltbp3 (latent transforming growth factor beta binding protein 3)
- lum (lumican)
- lyn (LYN proto-oncogene, Src family tyrosine kinase)
- mafba (MAF bZIP transcription factor Ba)
- mdka (midkine a)
- mmp14a (matrix metallopeptidase 14a (membrane-inserted))
- mmp14b (matrix metallopeptidase 14b (membrane-inserted))
- myh9a (myosin, heavy chain 9a, non-muscle)
- myo18ab (myosin XVIIIA b)
- myo1cb (myosin Ic, paralog b)
- naca (nascent polypeptide associated complex subunit alpha)
- net1 (neuroepithelial cell transforming 1)
- nme2b.1 (NME/NM23 nucleoside diphosphate kinase 2b, tandem duplicate 1)
- osr1 (odd-skipped related transcription factor 1)
- p4ha2 (procollagen-proline, 2-oxoglutarate 4-dioxygenase (proline 4-hydroxylase), alpha polypeptide 2)
- pak2a (p21 protein (Cdc42/Rac)-activated kinase 2a)
- pard6gb (par-6 family cell polarity regulator gamma b)
- plod1a (procollagen-lysine, 2-oxoglutarate 5-dioxygenase 1a)
- plxnb2a.1 (plexin b2a, tandem duplicate 1)
- prex1 (phosphatidylinositol-3,4,5-trisphosphate-dependent Rac exchange factor 1)
- prkar1aa (protein kinase, cAMP-dependent, regulatory, type I, alpha (tissue specific extinguisher 1) a)
- ptbp1a (polypyrimidine tract binding protein 1a)
- ptpn6 (protein tyrosine phosphatase non-receptor type 6)
- rab11a (RAB11a, member RAS oncogene family)
- rac2 (Rac family small GTPase 2)
- rasgef1ba (RasGEF domain family, member 1Ba)
- rock2a (rho-associated, coiled-coil containing protein kinase 2a)
- rpl22 (ribosomal protein L22)
- rpl5a (ribosomal protein L5a)
- rps19 (ribosomal protein S19)
- selenon (selenoprotein N)
- slc7a7 (solute carrier family 7 member 7)
- smad1 (SMAD family member 1)
- svep1 (sushi, von Willebrand factor type A, EGF and pentraxin domain containing 1)
- tnfrsf1a (tumor necrosis factor receptor superfamily, member 1a)
- tp53bp2a (tumor protein p53 binding protein, 2a)
- tp63 (tumor protein p63)
- tpm3 (tropomyosin 3)
- trpv1 (transient receptor potential cation channel, subfamily V, member 1)
- tsc2 (TSC complex subunit 2)
- vclb (vinculin b)
- yap1 (Yes1 associated transcriptional regulator)
- ybx1 (Y box binding protein 1)
- zeb1b (zinc finger E-box binding homeobox 1b)
